# CMPK1

Organism: Homo sapiens
Source: miEAA, NPInter mature

microRNAs (167):
hsa-miR-1-3p hsa-miR-100-3p hsa-miR-103a-2-5p hsa-miR-105-3p hsa-miR-10a-3p hsa-miR-10b-3p hsa-miR-1178-3p hsa-miR-1182 hsa-miR-1204 hsa-miR-124-3p hsa-miR-1244 hsa-miR-1252-5p hsa-miR-1253 hsa-miR-126-3p hsa-miR-1272 hsa-miR-129-2-3p hsa-miR-132-3p hsa-miR-1323 hsa-miR-134-5p hsa-miR-135a-5p hsa-miR-135b-3p hsa-miR-138-2-3p hsa-miR-139-3p hsa-miR-144-3p hsa-miR-145-3p
hsa-miR-146b-3p hsa-miR-15a-3p hsa-miR-15b-3p hsa-miR-16-1-3p hsa-miR-16-2-3p hsa-miR-1825 hsa-miR-183-3p hsa-miR-186-3p hsa-miR-188-3p hsa-miR-18b-3p hsa-miR-1915-3p hsa-miR-192-3p hsa-miR-193a-3p hsa-miR-195-3p hsa-miR-1976 hsa-miR-199a-3p hsa-miR-199b-3p hsa-miR-19a-3p hsa-miR-19b-1-5p hsa-miR-19b-2-5p hsa-miR-2052 hsa-miR-206 hsa-miR-2115-3p hsa-miR-212-3p hsa-miR-22-3p
hsa-miR-223-3p hsa-miR-224-3p hsa-miR-23b-3p hsa-miR-28-3p hsa-miR-2909 hsa-miR-29a-3p hsa-miR-29b-2-5p hsa-miR-29c-3p hsa-miR-302a-3p hsa-miR-302b-3p hsa-miR-302c-3p hsa-miR-302d-3p hsa-miR-302e hsa-miR-31-3p hsa-miR-3118 hsa-miR-3120-3p hsa-miR-3130-3p hsa-miR-3133 hsa-miR-3153 hsa-miR-3155a hsa-miR-3163 hsa-miR-3164 hsa-miR-3170 hsa-miR-3187-3p hsa-miR-32-3p
hsa-miR-320a-3p hsa-miR-320b hsa-miR-320c hsa-miR-320d hsa-miR-323b-3p hsa-miR-330-3p hsa-miR-339-3p hsa-miR-340-3p hsa-miR-362-3p hsa-miR-372-3p hsa-miR-373-3p hsa-miR-374a-3p hsa-miR-376a-5p hsa-miR-376c-3p hsa-miR-382-3p hsa-miR-409-3p hsa-miR-424-3p hsa-miR-4251 hsa-miR-4255 hsa-miR-4268 hsa-miR-4272 hsa-miR-4276 hsa-miR-4282 hsa-miR-4297 hsa-miR-4311
hsa-miR-433-3p hsa-miR-4429 hsa-miR-454-3p hsa-miR-484 hsa-miR-485-3p hsa-miR-494-3p hsa-miR-495-3p hsa-miR-497-3p hsa-miR-498-5p hsa-miR-499a-3p hsa-miR-500b-5p hsa-miR-502-3p hsa-miR-503-5p hsa-miR-504-5p hsa-miR-506-3p hsa-miR-512-3p hsa-miR-513a-3p hsa-miR-513b-5p hsa-miR-518e-3p hsa-miR-520a-3p hsa-miR-520b-3p hsa-miR-520c-3p hsa-miR-520d-3p hsa-miR-520e-3p hsa-miR-522-3p
hsa-miR-524-3p hsa-miR-532-3p hsa-miR-543 hsa-miR-545-3p hsa-miR-548c-3p hsa-miR-548d-3p hsa-miR-548l hsa-miR-548n hsa-miR-548o-3p hsa-miR-548s hsa-miR-548x-3p hsa-miR-561-3p hsa-miR-567 hsa-miR-570-3p hsa-miR-573 hsa-miR-576-3p hsa-miR-580-3p hsa-miR-582-3p hsa-miR-588 hsa-miR-590-3p hsa-miR-613 hsa-miR-615-3p hsa-miR-616-3p hsa-miR-641 hsa-miR-646
hsa-miR-653-5p hsa-miR-663b hsa-miR-6838-5p hsa-miR-7-1-3p hsa-miR-7-2-3p hsa-miR-708-3p hsa-miR-760 hsa-miR-767-3p hsa-miR-874-3p hsa-miR-876-3p hsa-miR-877-3p hsa-miR-888-3p hsa-miR-889-3p hsa-miR-9-3p hsa-miR-934 hsa-miR-943 hsa-miR-944
